Organism: Caenorhabditis elegans
Source: Gene Ontology annotations
Aspect: biological process
Evidence codes: IMP mutant phenotype

Genes annotated directly (1):
- hsf-1 (Heat shock transcription factor hsf-1): involved in, IMP (happens during response to heat) PMID:26759377

GO term: positive regulation of fatty acid beta-oxidation
Any process that activates or increases the frequency, rate or extent of fatty acid beta-oxidation.
Identifier: GO:0032000
Synonyms: up regulation of fatty acid beta-oxidation; up-regulation of fatty acid beta-oxidation; upregulation of fatty acid beta-oxidation
Parent terms: is a regulation of fatty acid beta-oxidation; is a positive regulation of fatty acid oxidation; is a positive regulation of lipid catabolic process
Regulates: positively regulates fatty acid beta-oxidation
